regulation of extrinsic apoptotic signaling pathway via death domain receptors
Canis lupus familiaris, Gene Ontology annotations

Any process that modulates the frequency, rate or extent of extrinsic apoptotic signaling pathway via death domain receptors.

Identifier: GO:1902041
Parent terms: is a regulation of extrinsic apoptotic signaling pathway
Regulates: regulates extrinsic apoptotic signaling pathway via death domain receptors
Child terms with annotated genes: negative regulation of extrinsic apoptotic signaling pathway via death domain receptors (14); positive regulation of extrinsic apoptotic signaling pathway via death domain receptors (4); regulation of TRAIL-activated apoptotic signaling pathway (1)
Aspect: biological process
Evidence codes: IEA electronic annotation

Genes annotated directly: involved in, IEA (5):
TMC8, FEM1B, STX4, LGALS3, SP100

Further genes annotated to more specific terms (18):
THBS1 TMBIM1 ATF3 SERPINE1 FAIM2 FGG HMOX1 RNF34 ARHGEF2 SFRP2 BRCA1 FAIM PEA15 FGB GPX1 PMAIP1 GSK3B SFRP1
